GO term: voltage-gated sodium channel activity involved in bundle of His cell action potential
Species: Bos taurus
Database: Gene Ontology annotations
Description: Enables the transmembrane transfer of a sodium ion by a voltage-gated channel through the plasma membrane of a bundle of His cardiac muscle cell contributing to the depolarization phase of an action potential. A voltage-gated channel is a channel whose open state is dependent on the voltage across the membrane in which it is embedded.
Identifier: GO:0086061
Synonyms: voltage-gated sodium channel activity involved in bundle of His cardiac muscle cell action potential
Parent terms: is a voltage-gated sodium channel activity involved in cardiac muscle cell action potential
Aspect: molecular function
Evidence codes: IEA electronic annotation

Genes annotated directly (1):
- SCN5A (sodium voltage-gated channel alpha subunit 5): enables, IEA
